microRNA set: Regulation of Complement cascade
Species: Homo sapiens
Database: miEAA, miRPathDB Reactome mature

microRNAs (3):
hsa-miR-518c-5p, hsa-miR-335-5p, hsa-miR-3152-3p
